positive regulation of chromatin binding (GO:0035563)
Rattus norvegicus, miEAA, GO Annotations indirect mature

microRNAs (1):
- rno-miR-25-3p
